Organism: Homo sapiens
Source: DisGeNET, all sources
Class: Disease or Syndrome

Score 0.3 or more (4):
THRB, THRA, TSHR, TRHR

Score 0.1 to 0.3 (2):
PTH TXNRD2

Score below 0.1, mostly text-mined (39):
TRH, SKAP1-AS2, SLC16A2, GNAS, NCOA1, SHBG, SRC, TG, TPO, XPR1, NCOR1, CHNG3, ALB, DMD, FGR, GH1, GHRH, SLC26A4, PRL, RXRG, SLC5A5, SST, TRB, THRSP, NKX2-1,
TSHB, TTR, BEST1, PAX8, FGF23, NCOA3, NR1D1, NCOR2, NCOA2, DDX25, DUOX2, LCOR, ZNF764, HT

Disease: Generalized Thyroid Hormone Resistance
UMLS: C4722330
